# AT4G31420

Organism: Arabidopsis thaliana
Source: AGRIS AtRegNet

Confirmed direct targets, PMID 25533953 (1):
MYB46
